Gene set: Parkinson disease juvenile autosomal recessive
Species: Homo sapiens
Database: Enrichr library Rare Diseases GeneRIF Gene Lists
Set type: genes associated with a disease
Resource: https://www.ncbi.nlm.nih.gov/gene/about-generif

Genes (29):
ARIH1 ATP13A2 ATXN2 CDK5 CSNK1A1 CUL9 DNAJB6 DNAJB8 DNAJC6 FBXO7 FRA6E FUBP1 GCH1 GPR37 LIMK1 PACRG PARK3 PINK1 PODXL PRKN RANBP2 SNCA SPG11 SYNJ1 SYT11
TH TP53 UCHL1 VPS35
